# positive regulation of calcium ion-dependent exocytosis of neurotransmitter

Organism: Sus scrofa
Source: Gene Ontology annotations
Aspect: biological process
Evidence codes: IEA electronic annotation

Any process that activates or increases the frequency, rate or extent of calcium ion-dependent exocytosis of neurotransmitter.

Genes annotated directly (1):
- SYT1 (synaptotagmin 1): involved in, IEA

Identifier: GO:1903235
Synonyms: up regulation of calcium ion-dependent exocytosis of neurotransmitter; up-regulation of calcium ion-dependent exocytosis of neurotransmitter; upregulation of calcium ion-dependent exocytosis of neurotransmitter
Parent terms: is a positive regulation of calcium ion-dependent exocytosis; is a regulation of calcium ion-dependent exocytosis of neurotransmitter; is a positive regulation of synaptic vesicle exocytosis
Regulates: positively regulates calcium ion-regulated exocytosis of neurotransmitter
